# FLAVONE BOSS

Organism: Homo sapiens
Source: Enrichr library DSigDB
Set type: genes related to a drug: targets, kinase assay hits, perturbation signatures and literature links
Resource: http://tanlab.ucdenver.edu/DSigDB/DSigDBv1.0/

Genes (51):
- CYGB (cytoglobin)
- CBX8 (chromobox 8)
- BCL2 (BCL2 apoptosis regulator)
- LDHA (lactate dehydrogenase A)
- NFKB2 (nuclear factor kappa B subunit 2)
- HPGD (15-hydroxyprostaglandin dehydrogenase)
- GPX1 (glutathione peroxidase 1)
- ATAD5 (ATPase family AAA domain containing 5)
- GYPE (glycophorin E (MNS blood group))
- INS (insulin)
- POLD4 (DNA polymerase delta 4, accessory subunit)
- LCN1 (lipocalin 1)
- EPHB2 (EPH receptor B2)
- HMOX1 (heme oxygenase 1)
- MAPK3 (mitogen-activated protein kinase 3)
- ISYNA1 (inositol-3-phosphate synthase 1)
- ASRGL1 (asparaginase and isoaspartyl peptidase 1)
- NFE2L2 (NFE2 like bZIP transcription factor 2)
- ALB (albumin)
- XDH (xanthine dehydrogenase)
- SLC17A5 (solute carrier family 17 member 5)
- TP53 (tumor protein p53)
- CYCS (cytochrome c, somatic)
- ABCA1 (ATP binding cassette subfamily A member 1)
- VEGFA (vascular endothelial growth factor A)
- NR3C1 (nuclear receptor subfamily 3 group C member 1)
- PNPLA3 (patatin like domain 3, 1-acylglycerol-3-phosphate O-acyltransferase)
- ESR1 (estrogen receptor 1)
- AR (androgen receptor)
- ATP8A2 (ATPase phospholipid transporting 8A2)
- CYP2C8 (cytochrome P450 family 2 subfamily C member 8)
- CDT1 (chromatin licensing and DNA replication factor 1)
- KRT10 (keratin 10)
- HEBP1 (heme binding protein 1)
- OPTN (optineurin)
- CASP8 (caspase 8)
- NR1I2 (nuclear receptor subfamily 1 group I member 2)
- CYP2B6 (cytochrome P450 family 2 subfamily B member 6)
- ACKR5 (atypical chemokine receptor 5)
- IL6 (interleukin 6)
- ROS1 (ROS proto-oncogene 1, receptor tyrosine kinase)
- SENP8 (SUMO peptidase family member, NEDD8 specific)
- AATF (apoptosis antagonizing transcription factor)
- STAT3 (signal transducer and activator of transcription 3)
- SLC7A1 (solute carrier family 7 member 1)
- AHR (aryl hydrocarbon receptor)
- AURKB (aurora kinase B)
- CASP3 (caspase 3)
- TNF (tumor necrosis factor)
- NR0B1 (nuclear receptor subfamily 0 group B member 1)
- IRF6 (interferon regulatory factor 6)
